Disease: Cerebral Convexity Meningioma
Species: Homo sapiens
Database: DisGeNET, curated associations
UMLS: C0751303
Class: Neoplastic Process

Associated genes (12):
- AKT1 (AKT serine/threonine kinase 1): score 0.30; CTD; 1 papers
- ALAD (aminolevulinate dehydratase): score 0.30; CTD; 1 papers
- CST3 (cystatin C): score 0.30; CTD; 1 papers
- CSTB (cystatin B): score 0.30; CTD; 1 papers
- CTSL (cathepsin L): score 0.30; CTD; 1 papers
- HES1 (hes family bHLH transcription factor 1): score 0.30; CTD; 1 papers
- NF2 (NF2, moesin-ezrin-radixin like (MERLIN) tumor suppressor): score 0.30; CTD; 1 papers
- PGR (progesterone receptor): score 0.30; CTD; 3 papers
- PTEN (phosphatase and tensin homolog): score 0.30; CTD; 1 papers
- SMO (smoothened, frizzled class receptor): score 0.30; CTD; 1 papers
- MLLT10 (MLLT10 histone lysine methyltransferase DOT1L cofactor): score 0.30; CTD; 1 papers
- BAP1 (BRCA1 associated deubiquitinase 1): score 0.30; CTD; 1 papers
